Organism: Bos taurus
Source: Gene Ontology annotations
Aspect: biological process
Evidence codes: IEA electronic annotation

Genes annotated directly (1):
- OPN5 (opsin 5): involved in, IEA

GO term: phototransduction, UV
The sequence of reactions within a cell required to convert absorbed photons from UV light into a molecular signal; ultraviolet radiation is electromagnetic radiation with a wavelength in the range of 10 to 400 nanometers.
Identifier: GO:0007604
Synonyms: phototransduction, ultraviolet light; phototransduction, ultraviolet radiation; phototransduction, UV light; phototransduction, UV radiation
Parent terms: is a phototransduction; is a detection of UV; is a cellular response to UV
